chronic colitis
Homo sapiens, Harmonizome dataset GWASdb SNP-Phenotype Associations

A chronic inflammatory disease of the large intestine (colon, cecum and rectum). (Human Phenotype Ontology, HP_0100281)

Link: http://jjwanglab.org/gwasdb/gwasdb2/gwasdb2/go_trait/HP:0100281
Set type: phenotype
Association: gene-phenotype associations by manual GWAS curation
Measurement: genetic association by data aggregation from genome-wide association and other genetic association studies

Genes (283):
NOD2 IL23R IL33R CCHCR1 ATG16L1 CARD9 IL18RAP SLC9A4 IL18R1 ZMIZ1 SNX20 TNFSF15 PUS10 MST1 APEH NKX2-3 SLC9A2 UBE2L3 SBNO2 OTUD3 LACC1 CARINH FCGR2A BSN INAVA
IL1R1 RTEL1 SMAD3 GPR65 CCNY BTNL2 IL36R NR5A2 SEMA6A GNA12 KSR1 SP140 PLCL1 IFNGR2 PTPN2 FUT2 DENND1B STAT3 ZGPAT AMT THADA LOC285626 SCAMP3 CEP43 TYK2
IL10 MAML2 GSDMB BANK1 ATG16L2 NFKB1 TTL ANKRD55 DAP RNASET2 CLN3 TMEM258 CACNA2D1 GCKR LSP1 ERAP2 PPP5C RSPO3 TNFSF8 KIF21B DNMT3A CDKAL1 ITLN1 PTGIR GPR35
IL2RA TAP1 JAZF1 PARK7 CPEB4 BACH2 SLC22A23 PER3 ZNF365 ELF1 TEX9 MLN SFMBT1 NKD1 SLAIN2 DSCAM TCF4 SKAP2 ZFP90 CAVIN1 CYLD DAG1 IL7R IL17REL JAK2
TCTA NRAD1 OSBPL3 C1orf141 SLC22A4 HLA-DQB1 NOTCH1 LYRM4 RHOA FCHSD2 NICN1 IL26 BCAS3 CD244 PSORS1C3 ADAD1 GRK5 TSBP1 USP4 PAK6 SLC35D1 HDAC9 LOC285484 NELL1 CIITA
ITGA9 BSN-DT HLA-DOB DNAI4 CDC42SE2 WDR27 CAMK2G LDLRAD3 IL3 MYH16 CARD8 SATB2 RAPGEF5 TAB1 TMEM47 MIER1 RAPGEF6 IQCB1 ACSL6 ZDHHC23 LAMB1 ZBTB16 F11 CAPZB CCDC169
GPSM3 LOC728637 RUNX3 HCN1 CIBAR2 ANKRD44 ZNF664-RFLNA TRAIP CCDC38 FOS CAMKV RALGDS IP6K1 AKAP13 NCF4 SUGT1P3 PRIM2 FNIP1 ZFPM2 TTC6 CACNA1C NEDD4L BATF IL1R2 BRD2
PLCG2 MUC21 MST1R PRPF18 RADIL FREM2 MON1A ZNF532 COL11A2 FDPS ESRRG ROR1 RHOU NOTCH4 ASH1L DZIP1 EPHB2 COL23A1 TET2 CHSY3 KAZN SPON1 SORCS2 TNXB SEMA3F
ATRNL1 CCDC91 SCN3A HLA-DPB2 CLSTN2 DNAJC13 VAMP3 MACROD2 RNF5 FBXL13 AGPAT1 HPSE2 MPP2 SORCS1 BCL9 POU5F1 LDLRAD4 TBC1D1 TCF19 AGER TAGAP ANKS1A GPC6 KAT6B MB21D2
TAP2 CLUL1 GNG2 ARHGAP19 VSTM4 CHD9 RAB6B SLCO1B3 ZNF311 CSMD1 TEX41 NAALADL2 CD36 BRINP3 SULF2 MTMR3 QPCT CFB NPAS3 GDPD4 CCDC85A HLA-DRA FHIT CSF2RB MARCHF11
SRPK1 COL19A1 SLC14A2 TUBD1 HLA-DQA2 MIPEP FERMT1 PDE8A TEK HLA-C PLPPR5 SPOCK1 NOS2 NPSR1 DNAH11 COL25A1 CNTNAP5 GRM5 SCUBE3 ITGB6 AGBL4 MINDY3 GRIN3A RAB12 PPP2R2B
HLA-DQB2 MYO5B WDR46 IMMP2L SIDT1 SLC1A2 SGCZ DIP2B
